PMC5061804 F1
Homo sapiens, Enrichr library PFOCR Pathways 2023

Study: PMC5061804
Set type: genes read from a pathway figure of a published paper
Resource: https://pfocr.wikipathways.org/

Genes (14):
ATG101, ATG13, DEPTOR, FOXO1, FOXO3, GSK3B, MTOR, PTEN, RHEB, RICTOR, RPS6, TSC1, TSC2, ULK1
